# 4-oxoproline reductase activity

Organism: Xenopus laevis
Source: Gene Ontology annotations
Aspect: molecular function
Evidence codes: IEA electronic annotation

Catalysis of the reaction: 4-hydroxy-L-proline + NAD+ = 4-oxoproline + NADH + H+.

Genes annotated directly (1):
- bdh2.L (3-hydroxybutyrate dehydrogenase 2 L homeolog): enables, IEA

Identifier: GO:0016617
Synonyms: hydroxy-L-proline oxidase activity
Parent terms: is a oxidoreductase activity, acting on the CH-OH group of donors, NAD or NADP as acceptor
